Organism: Homo sapiens
Source: Harmonizome dataset TISSUES Text-mining Tissue Protein Expression Evidence Scores (part 2 of 3)
Set type: tissue
Association: protein-tissue associations from automated text-mining of biomedical literature
Measurement: association by text-mining

Genes, continued:
TIRAP, EXOSC4, THEMIS2, XRCC4, RFC2, REEP5, DHODH, LPP, TERF2, ADGRL4, POLL, TRADD, KCNA5, POU1F1, DGCR8, SULT1A2, KDM4A, ZFHX3, CERS2, KMT5C, NOD1, CDH3, HLA-DQB3, CSE1L, MOCS2,
LAMA2, MAGEE1, GNAQ, GMNN, OPA1, NALF2, TKTL1, UGT2B17, ST3GAL4, AMER1, SLC30A1, MYH13, PLIN3, GIN1, NEDD4, LTA4H, SNN, CCNB2, NSD3, NCBP1, CCL4L2, CKS2, CDC37, SULT1A3, CYP4V2,
LGMN, TMSB4X, GYPE, PCSK9, LCAT, SOS1, ACSM1, BHLHE41, HSD17B10, HLA-DPB1, NBR1, ABCC2, PGC, WNT7A, CITED4, PDXK, RARG, CHL1, HEY2, NBN, ZNF365, H2AC8, H2AC4, PCYT1A, TIE1,
CTNNBIP1, ITPR3, TRIM24, GIPC1, G3BP1, PLAC1, CYP2R1, PBX1, CSNK2B, MARCHF6, MAD2L1P1, AHCY, SASH1, CPN1, TMPRSS15, USP33, FOXA2, NOM1, SMYD3, MIR197, ACOT7, HTATIP2, WNT5B, CCNH, PRC1,
EGLN3, ALOX12, MUTYH, NOS1, CRY1, PTBP2, TERF1, VWA5A, RRM2B, MATR3, SZRD1, ETV6, CD47, RPL7A, GADD45B, AQP7, UBE2N, CASP14, SPINT1, MAOB, HBP1, RGMB, DCX, PPP2R1B, CSNK1E,
FABP7, MACROD1, EPHB2, MIR148B, CDT1, MT2A, PAAF1, PICALM, HNRNPD, RACK1, RBM15, ACO2, IL33, GJB1, TAF2, CR2, RALGDS, LGALS7B, MYH9, SLITRK1, RAN, THBS2, POLDIP3, ATG4C, EEA1,
FRYL, SCGB2A1, CCDC88A, MFN2, ADRA1B, PRDX6, LTB, BMPR1A, H2AJ, NMS, WASF3, IKBKE, TNNT1, CLSPN, GNB3, PRODH, TOX, DDC, UGT2B11, ASAH1, WNT3, PENK, SUMO2, SIN3A, FANCF,
RNPEP, LIN28B, CIP2A, GSAP, B4GALT1, CYS1, S100A10, ADAM23, ADGRV1, H2AC17, SIAH2, ACAA1, IGLV5-52, H2AB2, H2AZ2, KIF22, GIMAP4, E2F5, PANX1, CTSV, NGDN, H2AC11, HLA-DQB1, FGA, HOXD3,
CERS4, ASCL1, TARP, CCL18, RHO, DARS2, DVL2, ADAMTS8, REG1B, P2RX2, HDAC8, FICD, SSX1, B4GALT6, EED, SOST, HBE1, FZD1, MYL1, RAP1GAP, OR2AG1, CKB, PPIF, DBT, ERC2,
STK17B, NDUFB11, USO1, HOXB7, MYBL1, CLCA2, ABO, USH2A, ESRRB, SCRIB, TMX1, TCL1A, DUSP5, EPHX2, ADCY5, IRS4, IL27RA, TRAF1, POSTN, SLC50A1, PDGFA, ATAD3A, NOL3, ARHGAP35, BLID,
C1R, CDK9, MGLL, TACC2, STK26, NIM1K, LIMD1, RTN4, PROX1, SUMO3, STING1, BCAS4, TDG, TPM3, FCER2, PLOD2, UQCRFS1, GFI1, PTCRA, PLAG1, HGS, AKIP1, TWNK, GRB10, TRDN,
SRP68, RAPGEF1, CA6, GGA3, PDCL, CHRNA1, RNF41, ASH2L, KCNJ11, IFITM1, LRBA, KLF6, MED28, PRDM16, LPAL2, SLC30A10, CTDSPL, MCM5, ST6GALNAC2, PTGDR, SLC7A4, KCNK2, PLOD1, PLK2, GYPA,
PSMC4, UST, SEMA4D, MIR93, CA10, FANCA, GPR68, CNOT8, UGT2B7, HAT1, CFP, CCL11, UTS2, BANP, SCNN1A, SRMS, NIN, BCAS2, ARHGDIB, TNFRSF10A, LDB1, BMF, RASD1, SCD5, ARF6,
ACOX1, ATG12, ABCC5, SLC4A7, PPP1CC, PDGFC, DDB2, NEK8, CBR1, UGT2B10, PSMD4, ALDH2, CYP17A1, HIP1, ARHGAP32, ISG15, SLC1A5, SHF, IDH3A, ICAM2, TLX3, MT3, EMD, H2AC14, H2AC7,
CRAT, H2AC12, NKX2-5, GALP, LGALS8, PA2G4, STX1A, GAGE1, RABAC1, DHX9, TFPI2, SLC6A4, AIF1, PLCH2, BCCIP, ATP7A, LAMTOR5, PDCL2, EFL1, IRAK4, PLEKHF1, AMFR, DNAJA1, YAP1, GGA2,
MACROH2A2, POLE, HNRNPK, CXCR6, IGHG1, IL12B, C1S, TXNDC9, AQP5, FMOD, RAD54L, IGFALS, H2AB1, MX2, MDC1, VILL, PEBP4, HSH2D, MOGS, MRPL49, PRIM1, ARSA, FANCL, OPLAH, CITED2,
KRT77, ENPEP, SIX4, CHSY3, NPAT, SLC16A8, ADCY6, PRSS1, LSR, OR6B2, SLC2A8, CD28, PGM1, TPST2, CLEC3B, ACP2, FANCI, CD99L2, CSTB, RBP2, SPN, EFNA5, PPP1CB, IL1R1, CLIC1,
RHEB, ELSPBP1, SLC4A4, GPR139, WAS, SRL, PRKCE, COPS2, SIL1, ABI3BP, MATK, LSM7, CXCL16, ADAMTS9, STAT2, EPGN, CUTA, BAG3, GGNBP2, ALDOA, PTPN14, ADCY10, CHFR, VMAC, EPS15,
DSC3, GUK1, BUB3, PRSS50, ALDH1A2, MAML2, KCNJ13, GPHB5, POLA1, PDSS1, AICDA, TRPC4AP, MRPL36, KDM4B, TRPC1, ATP7B, OXA1L, PCSK7, PDIA3, ADH1B, SLC30A8, CDK5, CHI3L1, STAP2, IRF4,
SLC6A6, AMHR2, SSX3, HOXC6, TM4SF1, AOC2, GPAM, UROD, RSPO1, CCL7, DUSP4, FKBP1A, AGXT, LDB3, SLC27A1, PRAMEF20, ICAM3, CALCB, CKMT1B, OSBPL8, NFATC3, MRPL19, NBPF8, CYP2C19, GREM1,
SFRP5, UBE2D2, PCM1, USP5, MYL3, BDKRB2, PTCH2, MCTS1, PARG, NR4A3, AGAP2, THEM4, PFDN5, SOCS5, DDX53, KDM5B, KCNA1, MUC15, LIMD2, RNF8, EPHA3, IGHMBP2, KLRA1P, RASSF5, UCK1,
PHF20, ING4, NTF3, WAPL, CKAP5, UPK3A, CCR9, CRIPTO, CNR2, CTPS1, FABP2, UCKL1, MTSS1, PCSK2, HIF3A, KRT1, NIBAN1, NEXN, HLX, IRF5, LTB4R, RPE65, MTTP, SCG2, NRG4,
SORD, MIRLET7B, PPP3CA, TBPL1, CCN4, WIF1, RNF31, SRRM2, RUNX1T1, ATF1, PHF12, HM13, TRPV2, TNFAIP3, UQCRH, TMEM18, UBTF, WNT9B, NEUROD1, CCKAR, HIVEP3, PPP2R5B, SLAMF6, MAD2L2, ZKSCAN7,
RNH1, TP53AIP1, PRDM14, VIL1, BET1, HK3, EPHX1, ROCK1, GAGE12I, CA8, GAP43, CCAR1, IRF8, PDE4D, NPC2, REG1A, SLCO2B1, GRK2, EVC2, EYA1, RLN2, FRK, CSDE1, HSPBP1, BDH1,
MYL9, ERLIN2, C1QTNF5, SRPRB, GSTZ1, TCIRG1, IER3, FOXQ1, HES4, CKMT2, MED23, SGCA, BACH1, WRN, KIF11, MAGEC1, HLA-DRB4, DYRK1A, CHPF, CDH17, HOXB9, INA, TIPARP, LCMT2, STARD3,
FPR1, TIMELESS, PPFIA1, NAPEPLD, DMBT1, FABP9, CLEC16A, NCBP3, RAB11A, SLAMF1, SLC25A6, MYH1, SOS2, TMEM51, CYP20A1, RPS6KA1, MAGEA1, CLDN5, INTS6, CRY2, STARD10, SH3GL1, CTBP2, PIK3R2, CXCL3,
UGT2B4, SERPINE2, RAET1E, SCN4A, EPHA10, IRF2, TFF2, PDLIM1, MAGOH, SEL1L, ATRX, PREP, ADAM8, THEMIS, CTHRC1, SLC18A3, STEAP4, TNFRSF6B, TPBG, SEMA3B, MINK1, KCNJ12, PHEX, EN2, FAAH2,
PSMC3, GSDME, CTSE, DCTPP1, PIGF, RTN1, NRXN3, MYEF2, PSMC5, CD200, SEMA3A, IVD, TARS1, RORA, KRT6A, PLAAT4, MED12, NFKBID, HNRNPA1, PPP5C, CD1E, DHH, TRPA1, PPIB, PYHIN1,
MYEOV, PPP3CB, RASSF2, MCPH1, HTRA2, PSMC3IP, ATP1B1, RHOBTB2, TST, GPR162, CDK8, BCL2L2, BRD7, TRIP10, NRP2, WBP2, COMP, MMP26, SRRM1, TNS4, ANKRD46, CDH4, CASK, LFNG, CELA3B,
MAGEA4, APEH, B4GALNT1, ERCC5, PUM1, UBE2A, BCS1L, ZBTB5, KNL1, PAPSS1, IDH3B, XPA, RGN, CKMT1A, SERPINA2, SCN8A, CA7, GDF3, ITCH, AFG2A, KCNH2, MAGOHB, MYCN, ADCY8, MMP15,
BSPRY, MAZ, QPCT, SLK, RLN1, PLEC, NUP88, STEAP1, TRIB1, THPO, PARVA, P2RX3, AJUBA, RPS23, SIRT6, INHA, GNRH2, PRMT6, ZNF410, CDKN3, SLC29A1, TRIB3, REXO1L1P, DYNLL1, CRYBB2,
BST2, RAD17, LAMB3, AMACR, ZMPSTE24, C5, AKR1B10, RNF34, ACP5, PPP2CB, DPP7, PSMD10, ATP5PO, TOMM20, ELK3, LIMA1, RYR2, LDHAL6A, MRPS30, POLB, DDX41, ANO10, TRIB2, RSF1, SLC31A1,
PDLIM2, BCL3, AKR7A2, SGTA, KIF2C, HIPK2, S1PR3, BCL2A1, ZFPM2, ARHGAP42, DCPH1, PSG5, IFI16, NFE2, ZIC1, GPBAR1, SPEN, KAT8, BACE1, NTRK3, TSPYL2, HMGB2, HMMR, ACAT1, RNF168,
FBXO44, APOC1, SPX, SIX6, IFITM2, MSR1, ARR3, PSPC1, CCR8, ADCY3, NFYA, CASP5, IMPDH2, NCOA6, NR4A2, CLTC, MAP3K7, EGFL8, NONO, TAS1R3, OSMR, RHD, RASGRP3, NCS1, PPP1R15A,
RNF146, OCSTAMP, RAB6C, NPTXR, SIGLEC10, AP1G1, ARL2BP, SLC11A2, KCNA2, RASSF6, MIR19A, MYOM2, NDUFAF4, BLOC1S4, DDHD2, S100A12, ZBTB32, MARK1, DYNC2H1, ADAM15, NECTIN1, HOXD13, NTHL1, RLIM, CFAP74,
CYP2S1, INSIG2, ARHGEF16, MS4A1, PRAMEF12, SH3GL2, ACACB, HS6ST2, MAPK1IP1L, TSHZ3, TCL1B, SCX, HES2, SYNE1, SSH1, SSNA1, SLC26A2, FAM131C, ZNF331, TWIST2, MFF, NADK, ZGPAT, ARHGEF19, KHSRP,
OXT, SMURF1, OXCT1, LIFR, PLEKHF2, ACT, BAD, HERC1, BRD4, BMP1, SLC16A6, ALDOC, KLHL17, APLNR, CAV3, LRP8, GPAT3, EPHB3, DFFB, PGM3, SLC40A1, CCL1, IGLV9-49, MIR107, OSCAR,
TAF1, CYP11B1, RBBP4, ADORA3, BABAM1, RFX5, FDX1, SOX17, NELFB, CCL8, RCOR1, COL7A1, HERC4, PPIC, AURKC, ZNF252P, MAP3K11, ANXA7, PMF1, TRPV5, RBBP5, CD72, GBA1, VMP1, ABCA7,
MBD5, PPP6C, PROCR, CD79B, RERE, ADAMTS20, SLC15A3, CDC7, SRR, PTOV1, ARNT2, SMARCB1, NKX2-6, BLVRA, ALDOB, CENPE, SLAMF8, ARMC9, MEMO1, PMEL, PNMA1, PLEKHN1, MYL6B, CD5L, NT5C2,
OVCA2, DNAJC12, PPRC1, EGFL7, NEFL, SPTB, CAPN5, GPC1, MAPK6, SMAD5, NNMT, ARID3B, H1-2, ATP6V0A2, PTPN2, DEPDC1, LASP1, HAL, DEFB1, PAXIP1, CPA2, CYP2U1, S1PR2, HEXD, RPS19BP1,
MALL, OLA1, ROCK2, SLC44A1, SHCBP1, PON2, CD209, HSPH1, MRPL40, MTHFS, CD37, EEF2K, TNFRSF25, GABRP, TNFAIP2, EPHA4, KCNQ1, ADCY4, FDFT1, UBE2D3, C6orf62, SRM, GOLGA3, IRF7, PRKCZ,
RAMP1, LEMD3, RBM6, USP28, SIX2, ALG8, SOD3, CERS6, DR1, CRLF1, ATP5PF, DBI, FABP5, KLRC3, PTPRE, PROK2, CYP26B1, IGHG2, SNAP23, MEF2A, SERPINB9, SPAG11A, MYRF, CYP11B2, FNDC5,
SEPHS2, SCAI, TACR2, SMAD6, MARK2, SCN3A, CCL15, CBX7, SLC6A20, DCPS, HGFAC, AQR, SUV39H1, ESCO2, HNRNPAB, DKKL1, CYP3A43, KRT75, BCAM, DKC1, DCAF6, SLC71A1, GPR4, EPS8, IFNAR2,
POU4F2, RFX1, FADS2, DNAJB1, OGFR, LAMB1, LARGE1, KTI12, PLD1, GSTO1, CBR3, CSMD1, GNLY, PRG1, EIF4B, BEX1, CXADR, TACC3, SCN2A, INTS11, CDKN2D, DHRS2, MPPED2, GNG8, HLA-DRB5,
GH2, CELA1, PTPRN, MC3R, MAML1, COIL, ECE1, PPEF1, SHMT2, ADCY9, ORM1, PGLYRP4, CDCA7, PLCB3, SLC39A7, ZIC4, SLC8A1, DBF4, STAU1, RUVBL1, PLP2, HLTF, IFIH1, LRRC25, PARD6A,
AOX1, SEPTIN5, ELOVL6, ZNF224, HTRA3, LHX3, ADCY7, ASS1, MSX1, TACSTD2, FCER1A, ARL2, NFATC2, EPSTI1, CAVIN1, GRIN2B, GTF2I, ACVRL1, TSC22D3, NUCKS1, XPNPEP1, ALX4, OGDH, EN1, TSPAN12,
MSH3, BMX, C11orf40, SSPOP, NCF4, SPIB, HNRNPU, BMPR1B, HMGCS2, MMP24, RAB27B, FANCB, CAVIN2, KCNK3, HTN3, HAUS3, PSMC1, SRSF2, TSPAN1, MMP27, CRHR1, HLA-DQA2, GPT, ADAMTS1, FCGR2B,
TUB, KDM4C, CPD, PRRG2, SMIM19, ANKRD9, SMTN, INPPL1, CCDC14, CT45A1, PIGG, RHOXF1, CPEB4, RAB5A, RBM38, CLCN7, COX7C, KCNK6, AK1, MCF2, PSAT1, SH3BP2, CHKB, ANP32CP, AANAT,
TIMM17A, PDXP, BLTP2, MAPKAPK2, GINS2, CSF2RB, CEACAM4, SRARP, TRAF3IP2, GAB1, PFKFB4, TNFRSF10D, DACT2, TAS2R20, OSGIN1, FAIM2, MIR130B, EXOSC6, MIR25, H2BC17, HELB, ACTR3B, RTN4IP1, FBF1, ATF7IP,
KCNJ3, RPL31, DEFB114, ANKRD12, ABCF2, KLHDC7B, UTP20, PPP1R13B, RASIP1, MADD, TMEM184C, RPL41, AIRIM, LAMTOR3, IL17RA, NECAP2, SACK1B, CALML5, SBF2, PTK2, RIMS3, SSH3, PPP1R18, TIMM50, TCEA1,
FGF12, RPS3, BTG1, ACTR1A, SLC39A10, P4HA2, USP32, DNAPTP3, CBX5, SIDT1, MYCT1, SKOR2, IL17RC, PRPF6, TRAF5, UQCRC2, ASAP1, PLK4, IL17RB, ARK2C, RPS21, SGCD, H2AC6, DHRS11, KCNJ5,
NAA25, THBS3, LTBP3, IDH3G, NKAP, LTBP2, ZNF20, CAPN11, KIFC1, HECW1, EIF4A3, SSH2, GDF5, ZNF146, PCYT2, FGD6, CBR4, LTBP4, FLOT1, ANAPC4, CDC40, GPN3, ZNF121, RUNDC3B, SOCS4,
MRPS33, CFI, SACK1D, SPMAP2, TMA7, PNCK, PADI2, RAB31, FAM3C, NAV3, SNIP1, PLS1, EMC7, CWC25, TDP1, H1-3, YBX3, KIFC3, SLC2A10, UBE2G1, TASP1, PRX, XCL1, SLC39A9, ACSL4,
F8A1, F8A2, MTMR2, KLF8, SCIN, APPBP2, SLC29A3, TTC9, HNF1B, ATP6V1C1, BATF3, C1QL2, GDF11, YEATS4, CHRD, TRIM16, PSPN, PRKCA, CALML6, WNT9A, SACK1A, EEF1B2, PCF11, H3C13, H3C14,
H3C15, TAF6, SEC62, BTG3, CAPN3, GABARAPL1, GFPT2, KRT72, PLEKHA8, WNT2B, SERPINA3, GABRE, GOLGA4, IL25, ICMT, FKBPL, DDX46, FBXL15, LDHAL6B, MFAP5, PYGO2, SYDE2, MCL1, RAB1A, ZC3HAV1L,
SYAP1, CFAP53, COL6A3, PROC, HGD, TLK1, H1-6, H2BC6, H2BC10, DHRSX, TMEM170A, SMYD4, PRPF18, BATF2, FARP1, GZMA, H2BC8, NFE2L3, MYBBP1A, TAFA1, PAWR, ELAPOR1, RPL14, FGFBP2, ST3GAL6,
SACK1C, SACK1E, GPR83, SIPA1L1, ZNF451, EVX2, TMOD4, KCNA6, PRKD3, PRSS23, ADM2, FKBP14, MTHFD2, S1PR4, IPO7, MT1X, TMEM245, MAGEA12, RRP1B, LOXL4, TLR8, CHD5, GRHL2, USP25, GLYCAM1,
ENY2, SLC49A4, IL17C, MAGED4B, MAGED4, MMP28, QDPR, TAF10, ACTR1B, WDR3, YPEL3, RREB1, PLAGL2, RBFOX1, TBCA, CYP4X1, PRRX1, GPRC6A, UBA1, OAF, GALNT7, TMC4, PDE1C, RPL9, EXOSC5,
TCP11, NUS1, SLC25A26, FBXL14, ARV1, ARF1, CEACAM7, SOCS7, MYH10, TCN1, BRF1, RABL6, CSPG4, TRIM15, TIGAR, HDLBP, TRIM10, NRARP, RPL30, CCNT1, TAFA4, ENDOU, CCNY, MROH8, KRT78,
TAS2R10, PFDN4, PHF20L1, LUZP6, OR10A4, ARHGEF10, MIR346, WASH6P, ZP2, FZD10, GTF2F2, PFN4, IL5RA, GGCX, TRIM26, ZMYND11, PAK6, SH2D3C, UBE2G2, LTBP1, NMI, TNNT3, GSDMB, HARS1, KCTD1,
PSMD11, CAPRIN1, FBRS, RBM4, SMARCD3, DDI2, SND1, C1QTNF3, HIRA, TAPT1, GPC2, NUTF2, ICOS, WDR1, MT1H, URI1, TRMT1, RFC3, STK4, LAMA4, PIP4K2A, CSNK1A1, SETD7, RBM23, ESRP2,
PRKACA, TEX15, FRAT2, IL17RE, NPHP4, AMMECR1, GABRD, LGR6, SLC19A1, WNT11, MED4, TMEM37, GPR45, SP5, ARSB, TIMD4, ARIH2, PPP2R2B, SLMAP, CRHBP, PELO, KIR2DL4, CASD1, ZMYM4, CENPH,
GPD1, NEFH, IL17RD, ARHGAP31, BEX3, WNT8A, RPL10, MED30, UNC50, CAMLG, IGLV3-19, P4HA1, ULBP3, THOP1, PRR20C, PRR20E, MNAT1, TMEM65, RAB3A, SERTAD3, REST, RHPN2, PLXND1, ZNF668, ADAP1,
YBX2, B3GNT4, WNT8B, PLEKHG6, ANGPTL6, GDI2, EIF2AK2, CLDN20, RIN1, HS3ST3A1, TIMM23B, USP45, TBC1D5, RASGRP4, IL17F, YIPF1, MYOF, TDO2, OTUD1, PEAK1, CSRP3, MAP3K3, PRR20A, STXBP6, STK17A,
ZNF347, DNAH14, DNAH12, PLAAT5, PIK3C2G, PRP4K, ARFGAP2, PIK3C2B, POLD3, PLA2G6, PLA2G2D, KRT84, FGF17, ADAMTSL4, PDCL3, KRT4, KCNQ3, LRRC49, THAP10, PAK4, RABL3, PSMB6, CACTIN, FIBIN, CSNK1G3,
C1D, SIVA1, PPP1R13L, DTL, NPEPL1, BAG4, SIPA1, HILPDA, RBSN, KIF15, MAP1LC3B2, EXOSC8, HEXB, HS3ST1, SHKBP1, SGCB, ATP1A1-AS1, RNF122, XCR1, LCTL, SLC25A18, MIR191, DAPK2, FTSJ1, CAAP1,
SRP54, NBPF15, DSEL, GGPS1, PADI4, RPS13, CZIB, ARHGAP8, CENPC, PSMD7, MOB2, GALNT17, C11orf58, PHIP, CCL23, RPL3, DNAH5, HOXC13, CTPS2, NPHP1, GIMAP7, TRIM39-RPP21, PCDH11Y, GJD4, PLAA,
CD248, TJP3, ARIH1, SHOX2, DOK7, GIMAP6, HOXA13, VRK1, CNOT7, MC5R, TUBB2A, PARD6G, MARF1, BCAN, SMC4, KRT2, CDH16, ST20, SP9, TLN1, MAP4K5, ARF4, DEK, TMEM45A, MED14,
NENF, PIP4K2B, SMURF2, TPD52L1, SLC16A1, FZD6, PMAIP1, MAPK4, LDB2, PRPF3, PCDH11X, LPAR3, IFNA8, NKX2-4, DEFA4, ACBD7, OSBPL11, ADGRF5, PKD1L1, LSM1, CD2AP, CEMIP, ERRFI1, MPZ, FRAT1,
PDCD6IP, RBBP7, CENPS, AHNAK, LYPD1, KIF1C, DNAJC5, LGR4, PARD6B, CYFIP2, PRPF19, TNNI1, HECTD3, GDPD5, RADIL, MAL, IGHJ3, KIF4A, KCNA4, ABI2, RHOU, TNFSF4, BARX2, G6PC2, ZC3HC1,
DNAH9, LRP10, OSR2, TMBIM4, TRIP6, MPHOSPH6, SOX13, GPRC5A, ADAM2, CDK15, FGG, EIF3M, SLC6A19, ZNF79, ADAMTS10, USB1, ATOH8, CHMP4B, THUMPD1, AKAP4, ATP5F1E, ELOB, GPS2, GLRX2, KIF25,
HEXIM1, PCDHA1, LCORL, RAP1B, PIGP, ATXN2, RBP7, ABI3, MAT1A, MYCBP2, DYNC1H1, HOXD12, RARRES1, CYP21A2, SHC1, POLR1D, SPAG11B, SOX15, PHKG2, FLOT2, TSPAN5, RPS6KA2, OARD1, NUP35, EIF5,
GM2A, ENTPD1, MED25, MAD1L1, CAPN1, TNFSF14, FBXO22, LUC7L, TGM7, GPATCH2, ERCC3, PLA2G4B, JMJD7-PLA2G4B, USP47, RASEF, UBP1, GLRA2, RPP25, CTNNAL1, NAV1, STEEP1, P2RX4, MIR96, UGP2, GADD45G,
CYP2W1, MTG1, TAPBP, SPRING1, TMCO4, SLC39A11, KCNJ10, EPB41L5, COL12A1, CSRP1, C19orf12, TRPC4, NOA1, BEX2, PAM16, OBSCN, TRPM1, SNORA29, S100A13, GFRA4, ECE2, TRAF3IP3, SAV1, TEX101, AKR1D1,
EXOC3, TDRD6, SEPTIN7P2, SPTLC1, PHF3, SLTM, DRAM1, THNSL2, ALOX15, TXNDC11, OXR1, ZNF706, SLC9A7, SP110, PGM5, KCNJ16, RWDD1, H3C7, H3C8, H3C4, H3C12, H3C11, SLC6A14, H3C2, FGF16,
NUP107, POP4, MED24, MLC1, NANP, KCNC4, KIFBP, PRKACB, AKT1S1, ADH6, EIF3K, A4GALT, FNBP1, VPS35, INCENP, SRGAP2, TAB1, RSPO2, RNF152, ZC3H10, FBXO39, ABLIM1, ARTN, PLAGL1, UBQLN1,
MTCH2, STIM2, CYP4A22, CHDH, SPMIP8, ARL6IP1, PAG1, CD207, MYOT, SH2B1, TUG1, PLAAT1, SARDH, DCC, BRPF1, GDF6, MSI1, KCNQ4, GDF2, TYW2, KCNC1, BAG5, GOLGA5, IRAG2, LRR1,
CHST3, MICU1, ITLN2, MRPL32, GALR3, RGL1, RPL13A, CPA1, RASAL1, OCM2, H3C6, TXN2, LARP1, ITGB3BP, TAF15, RNF123, KCNN3, FBXO10, DHX15, NDUFC2, KCNQ2, PRSS30P, WDR11, RPL24, RHNO1,
NUF2, NXF1, HLF, FMNL3, TRAPPC2L, PIGL, EIF1, ACTG2, SIK3, TOR1A, NPY5R, FAT2, GIMAP8, H3C3, H3C10, GLUD1, ZC3H4, SERPINB4, MSRA, U2AF2, RNF10, APBA2, NEGR1, PCNT, PIGK,
AP2B1, H3C1, KCTD15, SLN, PTGER2, RPS2, SVOP, ZNF143, MYO7A, NGB, PCDH17, PTPRA, SMAP2, VCX3B, CBX6, MPEG1, SNAI3, USP15, SNX24, CUL5, MCF2L, GNPDA2, ELK1, CPZ, MTMR11,
ENTPD2, SEPTIN11, ZFP82, OPA3, PLXNB1, XCL2, USE1, SEPSECS, YWHAQ, HDX, LBX2, MT1A, KRT80, TSPAN31, RPLP2, VCX3A, KCNK5, SERTAD2, DLAT, ARL6, MAGI1, CPSF7, KBTBD7, HS3ST2, ADGRE1,
CARNS1, TLE4, PRKCH, TSR1, PDK4, CDK5R1, NOP16, IL33R, TXK, NDST1, BTD, CD200R1L, MNDA, PLA2G5, HUWE1, KLHL41, DHPS, CNN2, NDUFB10, PTPN18, TMEM134, SRP72, FFAR4, TENT5A, QPCTL,
TECTB, MTIF3, SCNN1D, LCN6, LBX1, TSR2, FOSL2, PGPEP1L, HAUS1, AVIL, ITPA, ELOC, DYNLT1, KIF1B, ZFYVE1, GYS1, SMPD4, CABCOCO1, GALNT6, EGF, KCNH3, CCDC102B, ZNF423, TFCP2L1, RPL23A,
CFDP1, HEPACAM, SRSF11, FZD5, LAMA3, CIMIP1, RASSF3, MIR22, SYNJ1, GAS2, TIMM23, RBM42, KDELR3, KLF17, TIMM44, MED10, AEBP1, MTX2, TBX18, ANGPTL1, ALG6, PRDM1, GIMAP1, SAMTOR, C15orf32,
GPR78, FBXO11, DOC2A, MKNK1, STOX1, GRK5, COL13A1, MYH2, COL10A1, ANKRD42, FANCM, TAOK1, OAZ3, PIGT, CAND1, PSMB7, FAM151B, MIS18A, PPAT, ANGPTL2, KIF20B, MKNK2, ZNHIT2, NAT10, RPS14,
CD244, ANKS1B, PDE1B, ITGA1, PLGLB1, PTPRK, TLL1, NPAS4, CRTAM, SETD6, BST1, CDK2AP1, EVX1, ATP6V0A1, HOXB5, ADAP2, CTXN1, SLC25A44, PLD4, CHAF1A, RAB12, API5, PMS2P5, DTX2P1-UPK3BP1-PMS2P11, OR6F1,
CHSY1, PLSCR3, LHPP, DDX52, MASP1, GORAB, APOL3, ACE2, DHX38, RBFOX2, PPP3CC, SKAP2, H1-0, FBXL17, GNE, HOXA11, RNF103, TSC22D1, SPIN1, ALG9, NKX6-2, ZNFX1, SPTLC2, ATP6V0E1, SMC2,
IGSF11, CLIP1, TSC1, ADRA2A, IGSF5, CDC45, CILP2, SPI1, LRP4, DPM1, SSBP1, PLEK2, MBIP, EVPL, VDAC2, ENAH, IRX2, GOLGA7, MARS2, LRTM1, DEAF1, YWHAG, RAB24, TBXT, SLIT3,
PID1, NOC2L, HEPHL1, MEF2D, GUCY2D, ASIC1, C16orf89, SCAND1, SBF1, GPR84, TRIM47, PHLDA3, SLC12A2, EFEMP1, TINF2, IBTK, MARCHF4, BCL2L14, PCSK6, VIT, PRSS58, HES6, AARS1, SLC2A6, REXO2,
OCM, RIMS1, PLK3, GYG1, CLCN3, ZBTB48, TPK1, PARP3, EIF2B5, DGUOK, SPRR2A, IGF2BP2, TOE1, PIGZ, FAM133A, SSX5, NOL4, ODF4, METTL9, RTKN, BNIPL, GPX7, DYNLT2, ALG1, FNDC3B,
RPL5, HMGN3, ANKLE1, IGHV1-69, BOK, KIAA0586, CAMKK2, BRAP, TOR1B, ACSS1, PIK3IP1, PPP2R3C, PITPNM3, NAP1L4, GPR161, DVL3, MAF1, PDCD5, NEK3, RCN2, ZNF185, RPA1, AP1M2, MAT2A, GTPBP4,
ADAMTS7, TRIO, DCTN1, PYCR2, ITGB5, ARHGEF25, TRAIP, GAPDHS, SNX33, IRX3, C8G, RELN, ENOX2, SCO2, USP9Y, MMP23B, RSPO3, SMC1A, UNCX, ASIC2, IL23A, ZNF197, PYCR3, ASPA, TTC4,
RGS10, CRYGD, NOP53, MCC, LNP1, POTEI, NCSTN, SMARCC2, PALLD, H1-10, AP2M1, GPHRB, CCDC59, BRD1, RGS16, ATXN3, DNAJC6, NPC1, MAGEB1, ABCC8, HECA, AGA, PTPN23, OPN1LW, FOXA3,
OPN1MW2, HPCA, TSN, ING2, ATAD3B, SEMA4C, ERO1A, PNPLA6, SLC2A13, ADAM22, RPE, PPIH, SRPK1, RP9, CCT8L1P, CCT8L2, POTEF, LRRC59, ING3, USP2, SRGAP1, TLL2, RGMA, FAR2, DEFB4A,
ESRP1, HPCAL1, HELLS, GCNT2, SLC30A9, ZNF484, GNAT3, OPN1MW, ENPP3, ZFX, IGSF1, TM6SF1, LRRC8A, ADA2, CACNA1A, SH2D3A, SLCO1B3, MAN1A2, GALE, GCNT1, NT5C1A, DHRS4, IRX4, HOXA2, TFDP1,
GPHRA, YARS1, AASDHPPT, OVOL2, UFSP1, ACSF2, STOML2, PAGE5, NDUFA1, MAPK15, ST18, SPTAN1, HINT1, PPM1L, NANOS1, MAGED1, GJA4, THAP1, VCX, GPR87, FCN3, GPAT2, GGN, CLEC4G, SLC25A33,
STK38, PXT1, FKBP5, VCX2, GIT2, CYP4A11, ERBIN, OPRK1, FAM53B, GRPEL1, PLCG2, CNP, TRPM6, ADIG, POLR3B, UGT2A1, ATP6V0C, DEGS1, TOPORS, TRPM8, LPAR4, EHD4, GIGYF1, FER, GLE1

Gene list: trunk
1: The human or animal body apart from the head and appendages. 2: The thorax of an insect. (BRENDA Tissue and Enzyme Source Ontology, BTO_0001493)
